Organism: Rattus norvegicus
Source: miEAA, GO Annotations mature

microRNAs (1):
rno-miR-339-5p

microRNA set: cellular response to fibroblast growth factor stimulus (GO:0044344)
